Organism: Homo sapiens
Source: DisGeNET, all sources
Class: Disease or Syndrome

Score 0.3 or more (1):
- STAC3 (SH3 and cysteine rich domain 3)

Score below 0.1, mostly text-mined (5):
- SIRT1 (sirtuin 1)
- G6PD (glucose-6-phosphate dehydrogenase)
- NINJ1 (ninjurin 1)
- RYR1 (ryanodine receptor 1)
- PPARGC1A (PPARG coactivator 1 alpha)

Disease: Native American myopathy
UMLS: C1850625
